Structure: imaginal ring
Species: Drosophila melanogaster
Database: Alliance of Genome Resources curated wild-type expression
Description: A ring shaped structure in the larva that gives rise to part of the adult.
Identifier: FBbt:00001834
Parent terms: is a larval imaginal tissue
Child terms with annotated genes: salivary gland imaginal ring (13); foregut imaginal ring (16); larval hindgut imaginal ring (12)

Genes expressed here (3):
- Atf3 (Activating transcription factor 3): (wandering third instar larval stage, in situ reporter) PMID:22851689
- corto (corto): (wandering third instar larval stage, in situ reporter)
- heca (headcase): (embryonic stage, immunohistochemistry) PMID:8575315; (embryonic stage, RNA in situ) PMID:8575315; 1 more

Further genes annotated to more specific terms (35):
Apoltp asl blo byn CG30427 CG43394 CG4678 CG7997 CG8303 crb drd drm EcR emc Est17 for geminin Hr3 Itgbn js kraken lama Myo31DF Orct Pitslre
Plp ptc puc RNaseZ SecCl shg sob Su(H) Tsp74F wg
